# H3K4me3_CD8 Naive Primary Cells (part 3 of 3)

Organism: Homo sapiens
Source: Harmonizome dataset Roadmap Epigenomics Histone Modification Site Profiles
Set type: histone modification site profile
Association: gene-histone modification site profile associations by modification of histone near gene in cell or tissue
Measurement: histone DNA-binding by ChIP-seq

Genes, continued:
RBFA, RBFOX2, RBIS, RBKS, RBM10, RBM12B, RBM12B-AS1, RBM15, RBM17, RBM18, RBM19, RBM22, RBM23, RBM24, RBM27, RBM34, RBM38, RBM41, RBM42, RBM43, RBM45, RBM47, RBM4B, RBM7, RBM8A,
RBMS2, RBMS3, RBMX2, RBSN, RBX1, RCAN1, RCAN2, RCBTB1, RCBTB2, RCC1L, RCCD1, RCL1, RCN2, RCOR2, RCOR3, RDH10, RDH11, RDH14, RDM1, REC8, RECK, RECQL, RECQL4, RECQL5, REEP2,
REEP3, REEP4, REEP5, REEP6, RELA, RELL1, RELL2, RENBP, REPIN1, REPS2, RER1, RERE, RERG, RETREG1, RETSAT, REV1, REV3L, REX1BD, REXO2, REXO4, RFC2, RFC4, RFC5, RFESD, RFK,
RFNG, RFT1, RFX1, RFX4, RFX5, RFX8, RFXANK, RGP1, RGS1, RGS5, RGS9BP, RHBDD1, RHBDD2, RHBG, RHEBL1, RHNO1, RHOB, RHOBTB3, RHOD, RHOQ, RHOT1, RHOT2, RHOV, RIBC2, RIC1,
RIC3, RIC8B, RICTOR, RIDA, RIIAD1, RILPL1, RILPL2, RIMKLA, RIMOC1, RIMS2, RIMS3, RIN1, RINL, RINT1, RIOK1, RIOK2, RIOX2, RIPK4, RIPPLY3, RIT1, RLIG1, RMC1, RMI2, RMND1, RMND5A,
RMND5B, RMP64, RMRP, RNASEH1, RND1, RND2, RNF115, RNF121, RNF123, RNF135, RNF138P1, RNF169, RNF170, RNF175, RNF181, RNF185, RNF20, RNF207, RNF24, RNF25, RNF26, RNF32, RNF32-DT, RNF38, RNF43,
RNF8, RNFT1, RNGTT, RNLS, RNMT, RNPC3, RNPEP, RNPS1, RNU11, RNU4ATAC, RNU6ATAC, RO60, ROCK1P1, ROGDI, ROMO1, ROPN1L, RP9, RPA1, RPA2, RPAIN, RPAP1, RPAP2, RPAP3, RPE, RPF2,
RPGR, RPGRIP1L, RPIA, RPL10A, RPL12, RPL18, RPL23AP53, RPL23AP7, RPL23AP82, RPL26, RPL26L1, RPL27, RPL28, RPL29, RPL30, RPL34, RPL36A, RPL36A-HNRNPH2, RPL39, RPL39L, RPL7L1, RPL9, RPLP0, RPLP2, RPN2,
RPP25L, RPP30, RPP38-DT, RPP40, RPRD1A, RPRD1B, RPRML, RPS10, RPS10-NUDT3, RPS13, RPS21, RPS23, RPS25, RPS27L, RPS28, RPS2P32, RPS3A, RPS4Y1, RPS5, RPS6KA1, RPS6KA2, RPS6KA5, RPS6KB1, RPS6KC1, RPS7,
RPS8, RPSA2, RPUSD1, RPUSD3, RPUSD4, RRAGB, RRAGC, RRAGD, RRBP1, RRM1, RRM2B, RRN3, RRN3P2, RRP1, RRP15, RRP7A, RRP7BP, RRP8, RRP9, RSAD1, RSAD2, RSL1D1, RSPH1, RSPH14, RSPH3,
RSPH4A, RSPRY1, RSRC1, RSU1, RTF1, RTF2, RTKN2, RTL10, RTL5, RTL6, RTL8A, RTL8C, RTN1, RTN4IP1, RTN4RL1, RTP4, RTTN, RUBCNL, RUFY2, RUFY4, RUMY2, RUNDC3A, RUNDC3B, RUSC1, RUSC1-AS1,
RUSC2, RUSF1, RUVBL1, RUVBL2, RWDD1, RWDD2A, RWDD2B, RWDD3, RWDD4, RXYLT1, S100PBP, SAC3D1, SACK1F, SAE1, SAFB, SAMD10, SAMD12, SAMD14, SAMD15, SAMD3, SAMD4B, SAMD8, SAMD9L, SAMM50, SAMTOR,
SANBR, SAP18, SAP30, SAP30BP, SAR1B, SARM1, SARNP, SARS2, SART3, SASS6, SAT2, SAXO2, SAXO6, SAYSD1, SBDS, SBDSP1, SBNO2, SCAI, SCAMP1, SCAMP2, SCAMP5, SCAND2P, SCAND3, SCAP, SCARB1,
SCARB2, SCARNA16, SCARNA17, SCD, SCD5, SCFD1, SCFD2, SCIN, SCLT1, SCMH1, SCML2, SCN1B, SCN3B, SCN4B, SCNN1G, SCO1, SCPEP1, SCRIB, SCRN2, SCUBE3, SCYL1, SCYL2, SDC3, SDC4, SDE2,
SDF2, SDF2L1, SDF4, SDHAF1, SDHAF4, SDHAP1, SDHAP2, SDHAP3, SDHC, SDHD, SDK1, SDK2, SDR39U1, SDR42E1, SEC11A, SEC11C, SEC14L2, SEC14L5, SEC16A, SEC22A, SEC22C, SEC23A, SEC23B, SEC23IP, SEC24A,
SEC24C, SEC61A2, SEC61G, SEC62, SEC63, SECTM1, SEH1L, SEL1L, SELENOF, SELENOI, SELENOK, SELENOM, SELENON, SELENOO, SELENOS, SELENOV, SELENOW, SELPLG, SEM1, SEMA3A, SEMA4B, SEMA4F, SEMA5B, SEMA6C, SEMA7A,
SENP1, SENP2, SENP3, SENP3-EIF4A1, SENP6, SEPSECS, SEPTIN10, SEPTIN3, SEPTIN7P2, SEPTIN7P9, SEPTIN8, SEPTIN9, SERAC1, SERF2, SERGEF, SERHL, SERHL2, SERP1, SERPINB8, SERPINE2, SESN1, SESTD1, SETD2, SETD3, SETD4,
SETD6, SETD7, SETDB1, SETDB2, SETMAR, SF3A2, SF3A3, SF3B1, SF3B2, SF3B3, SF3B5, SF3B6, SFR1, SFSWAP, SFT2D1, SFT2D3, SFXN4, SGCB, SGCE, SGF29, SGK3, SGO1, SGO2, SGPL1, SGSM1,
SGSM3, SH2B1, SH2B3, SH2D4A, SH2D5, SH3BGR, SH3BGRL2, SH3BP1, SH3BP4, SH3GL3, SH3GLB1, SH3KBP1, SH3PXD2B, SH3RF1, SH3RF3, SH3TC1, SHARPIN, SHBG, SHC1, SHC2, SHC4, SHCBP1, SHFL, SHISA2, SHISA3,
SHISA4, SHISA5, SHISAL2A, SHKBP1, SHMT1, SHOC2, SHPRH, SHQ1, SHTN1, SIAH3, SIDT2, SIGLEC17P, SIKE1, SIMC1, SIN3B, SIPA1L3, SIRAL1, SIRPB1, SIRT1, SIRT2, SIRT3, SIRT5, SIRT6, SIVA1, SIX3,
SIX4, SKA1, SKA2, SKA3, SKAP2, SKIC3, SKIC8, SKP2, SLAIN2, SLAMF8, SLC10A3, SLC10A4, SLC10A7, SLC11A2, SLC12A2, SLC12A8, SLC12A9, SLC15A3, SLC16A1, SLC16A13, SLC16A2, SLC16A3, SLC17A5, SLC17A9, SLC18B1,
SLC19A2, SLC22A15, SLC22A20P, SLC22A4, SLC25A1, SLC25A10, SLC25A12, SLC25A14, SLC25A15, SLC25A16, SLC25A17, SLC25A19, SLC25A20, SLC25A23, SLC25A24, SLC25A25, SLC25A27, SLC25A29, SLC25A32, SLC25A33, SLC25A4, SLC25A40, SLC25A42, SLC25A43, SLC25A44,
SLC25A46, SLC25A5-AS1, SLC25A51, SLC25A6, SLC26A2, SLC26A4, SLC26A5, SLC26A6, SLC27A1, SLC27A4, SLC29A2, SLC29A3, SLC2A10, SLC2A13, SLC2A4, SLC2A6, SLC2A8, SLC30A1, SLC30A6, SLC30A7, SLC31A2, SLC33A2, SLC35A2, SLC35A3, SLC35A4,
SLC35A5, SLC35B1, SLC35B3, SLC35D2, SLC35D3, SLC35D4, SLC35E1, SLC35E2A, SLC35E2B, SLC35E3, SLC35E4, SLC35F1, SLC35F2, SLC35F5, SLC35F6, SLC35G1, SLC35H1, SLC36A4, SLC37A2, SLC37A4, SLC38A10, SLC38A12, SLC38A6, SLC38A7, SLC38A9,
SLC39A11, SLC39A14, SLC39A3, SLC39A9, SLC40A1, SLC41A1, SLC43A2, SLC44A1, SLC45A3, SLC46A1, SLC46A3, SLC48A1, SLC49A4, SLC4A10, SLC4A11, SLC4A1AP, SLC4A4, SLC4A8, SLC52A2, SLC5A6, SLC66A1, SLC66A2, SLC66A3, SLC67A2, SLC68A1,
SLC6A20, SLC6A4, SLC71A2, SLC71A3P, SLC75A1, SLC7A1, SLC7A11, SLC7A3, SLC7A4, SLC7A6OS, SLC9A3-OT1, SLC9A7, SLC9A9, SLC9B1, SLC9B2, SLC9D1, SLCO3A1, SLCO4A1, SLF1, SLF2, SLFN11, SLFN12, SLFN12L, SLIRP-OT1, SLITRK3,
SLMAP, SLMO2-ATP5E, SLX4, SLX4IP, SMAD4, SMAD5, SMAGP, SMARCA1, SMARCAD1, SMARCAL1, SMARCB1, SMARCC2, SMARCD1, SMARCD3, SMARCE1, SMC1B, SMC2, SMC4, SMC5, SMC6, SMCO4, SMCR8, SMG5, SMG6, SMG7,
SMG7-AS1, SMG8, SMG9, SMIM10L2A, SMIM10L2B, SMIM11, SMIM13, SMIM14, SMIM15, SMIM20, SMIM26, SMIM29, SMIM7, SMIM8, SMNDC1, SMO, SMPD2, SMPD3, SMTN, SMTNL2, SMU1, SMUG1, SMURF1, SMYD3, SMYD4,
SMYD5, SNAI1, SNAPC1, SNAPC3, SNAPC5, SNAPIN, SNCB, SND1, SNED1, SNF8, SNHG10, SNHG11, SNHG15, SNHG4, SNORA13, SNORA14B, SNORA16A, SNORA21, SNORA24, SNORA26, SNORA50C, SNORA57, SNORA6, SNORA71D, SNORA7A,
SNORA84, SNORD104, SNORD116-2, SNORD116-6, SNORD18A, SNORD1C, SNORD25, SNORD26, SNORD27, SNORD42B, SNORD45A, SNORD49A, SNORD49B, SNORD50A, SNORD50B, SNORD54, SNORD55, SNORD58A, SNORD58B, SNORD59A, SNORD68, SNPH, SNRNP200, SNRNP25, SNRNP40,
SNRPB2, SNRPC, SNRPD1, SNRPD2, SNRPD3, SNRPE, SNTA1, SNTG2, SNX14, SNX16, SNX17, SNX19, SNX20, SNX21, SNX24, SNX27, SNX29, SNX3, SNX30, SNX32, SNX4, SNX5, SNX8, SNX9, SOBP,
SOCS4, SOCS5, SOCS7, SOD2, SON, SORBS1, SORD, SORT1, SOS2, SOWAHA, SOWAHB, SOWAHC, SOWAHD, SOX12, SOX2, SOX21, SP2, SP3, SP4, SP5, SPA17, SPAG5, SPAG5-AS1, SPAG6, SPAG7,
SPAG8, SPAG9, SPAST, SPATA13, SPATA2, SPATA20, SPATA24, SPATA32, SPATA33, SPATA4, SPATA6, SPATA6L, SPATA7, SPATC1L, SPATS2, SPC24, SPC25, SPCS1, SPCS2, SPCS3, SPDL1, SPDYA, SPECC1, SPECC1L, SPEF2,
SPG21, SPHK1, SPHK2, SPICE1, SPIDR, SPIN1, SPIN2B, SPIN3, SPIRE1, SPMIP4, SPNS1, SPNS3, SPOUT1, SPPL2B, SPR, SPRED1, SPRING1, SPRY2, SPRY3, SPRY4, SPRYD3, SPRYD7, SPSB2, SPSB3, SPTAN1,
SPTBN5, SPTLC1, SPTSSA, SPTSSB, SPTY2D1, SQLE, SRCAP, SRD5A1, SRD5A3, SREBF1, SREBF2, SREK1IP1, SRFBP1, SRGAP1, SRM, SRP14, SRP54, SRP72, SRPRA, SRR, SRRD, SRRM1, SRRT, SRSF1, SRSF11,
SRSF6, SRSF9, SRXN1, SS18L2, SSBP1, SSBP2, SSBP3, SSH1, SSH2, SSH3, SSNA1, SSR1, SSR2, SSR3, SSR4, SSRP1, SSU72, SSX2IP, ST13, ST20, ST20-AS1, ST20-MTHFS, ST3GAL3, ST3GAL4, ST3GAL5,
ST6GALNAC2, ST6GALNAC3, ST6GALNAC6, ST7-AS1, ST7-OT4, ST7L, ST8SIA1, ST8SIA6, STAC2, STAG1, STAG3L2, STAG3L3, STAG3L4, STAM, STAM2, STAR, STARD10, STARD4, STARD5, STARD9, STAT2, STAT3, STAT6, STBD1, STIL,
STIMATE, STIMATE-MUSTN1, STIP1, STK11, STK11IP, STK25, STK32B, STK32C, STK33, STK36, STK38L, STK40, STMP1, STON1, STON1-GTF2A1L, STOX1, STOX2, STPG2, STRA13, STRADA, STRADB, STRAP, STRBP, STRIP2, STRN,
STRN3, STRN4, STT3A, STUB1, STX12, STX17, STX18, STX1B, STX2, STX3, STX4, STX7, STX8, STXBP3, STXBP4, STYK1, STYX, STYXL1, SUCLG1, SUCO, SUGP1, SUGP2, SUGT1, SUGT1P1, SUGT1P3,
SUMO3, SUPT16H, SUPT20H, SUPT3H, SUPT4H1, SUPT6H, SUPT7L, SUPV3L1, SURF1, SURF2, SURF4, SURF6, SUSD1, SUSD4, SUV39H1, SUV39H2, SUZ12, SV2A, SVIL, SWAP70, SWI5, SWT1, SYCE2, SYCE3, SYDE2,
SYF2, SYK, SYMPK, SYN1, SYNCRIP, SYNJ2, SYNJ2BP, SYNJ2BP-COX16, SYNM, SYNPO2, SYP, SYPL2, SYS1, SYS1-DBNDD2, SYT3, SYT6, SYTL2, SYVN1, SZRD1, SZT2, TAB1, TAB2, TAB3, TACC3, TACO1,
TACR1, TADA1, TADA2A, TADA3, TAF10, TAF12, TAF13, TAF15, TAF1A, TAF1C, TAF2, TAF3, TAF4B, TAF6, TAF6L, TAF7, TAF9B, TAMM41, TANGO6, TAOK1, TAOK2, TAPBPL, TARBP1, TARS1, TARS2,
TARS3, TASOR2, TASP1, TATDN1, TATDN3, TAX1BP3, TBC1D13, TBC1D14, TBC1D15, TBC1D19, TBC1D2, TBC1D22A, TBC1D22B, TBC1D23, TBC1D24, TBC1D25, TBC1D32, TBC1D4, TBC1D8, TBCB, TBCCD1, TBCD, TBCE, TBCK, TBK1,
TBL2, TBL3, TBX1, TBX6, TCAF1, TCAF2, TCAIM, TCEA3, TCEAL3, TCEAL4, TCEAL9, TCEANC, TCEANC2, TCF12, TCF24, TCF25, TCF7L1, TCF7L2, TCOF1, TCP11L1, TCTN2, TDG, TDP1, TDP2, TDRD3,
TDRD7, TDRKH, TEC, TECPR1, TECPR2, TEDC1, TEDC2, TEFM, TEKT1, TELO2, TEN1, TEN1-CDK3, TENT5A, TENT5B, TEP1, TEPSIN, TERF1, TERT, TESK1, TESMIN, TEX10, TEX2, TEX22, TEX261, TEX264,
TEX30, TEX9, TFAM, TFAP4, TFB1M, TFIP11, TFPT, TGFA, TGFB1I1, TGIF1, TGIF2, TGS1, THADA, THAP10, THAP12, THAP2, THAP4, THAP5, THAP7, THAP7-AS1, THAP8, THBS1, THEM4, THEM6, THG1L,
THNSL1, THNSL2, THOC5, THOC7, THRAP3, THSD1P1, THUMPD2, THUMPD3, THYN1, TIAM1, TICAM1, TICRR, TIGAR, TIGD1, TIGD3, TIGD4, TIGD6, TIGD7, TIMELESS, TIMM10, TIMM21, TIMM22, TIMM23, TIMM29, TIMM44,
TIMM8A, TIMM8B, TIMM9, TIMP1, TINF2, TIPARP-AS1, TIPIN, TIPRL, TJAP1, TK1, TLCD1, TLCD2, TLCD3A, TLCD4-RWDD3, TLE2, TLK2, TLL2, TLNRD1, TLR1, TLR2, TLR3, TLR5, TLR6, TM2D1, TM2D2,
TM2D3, TM9SF1, TMA16, TMC6, TMCC1, TMCO1, TMCO4, TMED1, TMED10, TMED2, TMED4, TMED7, TMED7-TICAM2, TMED8, TMEM101, TMEM106A, TMEM106B, TMEM106C, TMEM107, TMEM109, TMEM11, TMEM116, TMEM117, TMEM120A, TMEM120B,
TMEM126A, TMEM127, TMEM128, TMEM131, TMEM134, TMEM135, TMEM138, TMEM140, TMEM141, TMEM143, TMEM147, TMEM14B, TMEM150A, TMEM154, TMEM160, TMEM161A, TMEM161B, TMEM163, TMEM164, TMEM167B, TMEM169, TMEM17, TMEM170B, TMEM176A, TMEM177,
TMEM179B, TMEM18, TMEM181, TMEM183A, TMEM183BP, TMEM184B, TMEM184C, TMEM192, TMEM198B, TMEM201, TMEM203, TMEM205, TMEM208, TMEM209, TMEM214, TMEM216, TMEM219, TMEM220, TMEM223, TMEM229B, TMEM230, TMEM232, TMEM234, TMEM237, TMEM240,
TMEM244, TMEM25, TMEM250, TMEM253, TMEM255B, TMEM256, TMEM256-PLSCR3, TMEM258, TMEM260, TMEM263, TMEM267, TMEM268, TMEM33, TMEM35B, TMEM38B, TMEM39B, TMEM42, TMEM43, TMEM44, TMEM45A, TMEM45B, TMEM50B, TMEM52, TMEM53, TMEM59,
TMEM59L, TMEM60, TMEM62, TMEM64, TMEM67, TMEM68, TMEM70, TMEM72-AS1, TMEM79, TMEM86A, TMEM87B, TMEM8B, TMEM9, TMEM94, TMEM97, TMEM9B, TMF1, TMIGD2, TMLHE, TMOD2, TMPPE, TMSB15B, TMSB4X, TMT1A, TMTC2,
TMTC3, TMTC4, TMUB2, TMX2, TMX2-CTNND1, TMX4, TNFRSF10B, TNFRSF14, TNFRSF21, TNFRSF6B, TNFRSF8, TNFSF9, TNKS2, TNRC6A, TNRC6B, TNS2, TOLLIP, TOM1L2, TOMM20L, TOMM22, TOMM6, TOMM7, TOMM70, TONSL, TOP1MT,
TOP2A, TOP3A, TOP3B, TOP6BL, TOPBP1, TOR1A, TOR1AIP2, TOR2A, TOR3A, TOR4A, TOX2, TOX4, TP53BP1, TP53BP2, TP53INP2, TP53TG1, TPCN1, TPCN2, TPGS1, TPGS2, TPK1, TPMT, TPPP, TPR, TPRG1L,
TPRKB, TPST1, TPT1, TRADD, TRAF2, TRAF3IP2-AS1, TRAF6, TRAIP, TRAK2, TRAM2, TRANK1, TRAP1, TRAPPC11, TRAPPC13, TRAPPC2, TRAPPC2B, TRAPPC2L, TRAPPC3, TRAPPC4, TRAPPC5, TRAPPC8, TRERF1, TRIAP1, TRIM13, TRIM14,
TRIM2, TRIM23, TRIM32, TRIM33, TRIM36, TRIM37, TRIM4, TRIM41, TRIM44, TRIM45, TRIM56, TRIM59, TRIM6, TRIM61, TRIM62, TRIM68, TRIM8, TRIM9, TRIO, TRIP11, TRIP12, TRIP13, TRIP4, TRIP6, TRIQK,
TRMT1, TRMT10A, TRMT10B, TRMT10C, TRMT11, TRMT13, TRMT1L, TRMT2A, TRMT2B, TRMT5, TRMT6, TRMT61B, TRNAU1AP, TRNP1, TRNT1, TROAP, TRPC1, TRPC3, TRPC4AP, TRPM2, TRPS1, TSACC, TSC1, TSC2, TSC22D1,
TSC22D3, TSEN15, TSEN2, TSEN34, TSFM, TSG101, TSGA10, TSHR, TSKU, TSLIG1, TSLIG2, TSLIG3A, TSLIG3C, TSN, TSNARE1, TSPAN13, TSPAN2, TSPAN3, TSPAN31, TSPAN32, TSPAN33, TSPAN4, TSPAN6, TSPAN9, TSPYL5,
TSR3, TSSK6, TST, TSTD2, TTBK2, TTC12, TTC21A, TTC21B, TTC23L, TTC27, TTC28, TTC28-AS1, TTC3, TTC38, TTC4, TTC41P, TTC5, TTC8, TTF2, TTI1, TTK, TTLL1, TTLL11, TTLL12, TTLL13,
TTLL3, TTLL4, TTLL5, TTLL7, TTLL9, TTPAL, TTYH2, TUBA1A, TUBA1C, TUBA8, TUBB2A, TUBB4A, TUBB4B, TUBBP5, TUBD1, TUBE1, TUBG2, TUBGCP3, TUBGCP4, TUBGCP5, TUFM, TUFT1, TULP3, TUT1, TUT4,
TUT7, TVP23B, TVP23C, TVP23C-CDRT4, TWF1, TWF2, TWNK, TWSG1, TXLNG, TXLNGY, TXN2, TXNDC11, TXNDC15, TXNDC16, TXNDC17, TXNDC5, TXNDC9, TXNL4A, TXNL4B, TXNRD1, TXNRD2, TXNRD3, TYK2, TYMS, TYMSOS,
TYRO3, TYW2, TYW3, TYW5, UACA, UAP1, UBA2, UBA6, UBAC1, UBAP1, UBAP2, UBAP2L, UBASH3B, UBB, UBE2A, UBE2C, UBE2D1, UBE2D3, UBE2D4, UBE2E2, UBE2F, UBE2F-SCLY, UBE2G2, UBE2I, UBE2Q1,
UBE2Q2P1, UBE2S, UBE2V1, UBE2V2, UBE2W, UBE3B, UBFD1, UBL5, UBL7, UBLCP1, UBN2, UBP1, UBR1, UBR4, UBR7, UBTD2, UBXN1, UBXN2A, UBXN8, UCHL3, UCHL5, UCK1, UCKL1, UEVLD, UFD1,
UFM1, UGDH, UGGT1, ULBP1, ULBP2, ULBP3, ULK3, ULK4, UMODL1, UMPS, UNC119, UNC119B, UNC13B, UNC45A, UNC50, UNC5B, UNC79, UNC93B1, UNK, UPF3A, UPF3B, UPK3A, UPP1, UPRT, UQCC1,
UQCC6, UQCR10, UQCR11, UQCRC2, UQCRQ, URB1, URB1-DT, URGCP, URGCP-MRPS24, UROS, USE1, USF1, USF3, USH1G, USO1, USP11, USP16, USP18, USP2, USP20, USP21, USP22, USP27X, USP28, USP31,
USP32, USP35, USP36, USP4, USP42, USP43, USP46, USP48, USP49, USP5, USP51, USP53, USP9X, USPL1, UST, UTP14A, UTP18, UTP20, UTP25, UTP3, UTP4, UTP6, UVRAG, UVSSA, UXS1,
UXT, VAC14, VAMP3, VAMP4, VAMP7, VANGL2, VAPB, VASH1, VASH2, VASN, VAX2, VBP1, VCF1, VCF2, VCPIP1, VCPKMT, VDAC2, VDAC3, VDR, VEZT, VIRMA, VKORC1L1, VLDLR, VMA12, VMA21,
VMA22, VMAC, VMP1, VNN2, VPS11, VPS13B, VPS13C, VPS16, VPS18, VPS25, VPS26A, VPS26B, VPS26C, VPS28, VPS29, VPS33A, VPS33B, VPS35, VPS35L, VPS37A, VPS37C, VPS45, VPS4A, VPS4B, VPS50,
VPS53, VPS54, VPS72, VRK2, VRK3, VSIG10, VTA1, VTI1A, VTRNA1-1, VTRNA2-1, VWA1, VWA5A, VWA8, WARS1, WARS2, WASF2, WASHC2A, WASHC2C, WASHC5, WBP11, WBP2, WBP2NL, WDFY1, WDHD1, WDPCP,
WDR12, WDR13, WDR17, WDR18, WDR19, WDR20, WDR25, WDR26, WDR27, WDR33, WDR35, WDR38, WDR4, WDR41, WDR45, WDR47, WDR48, WDR5, WDR53, WDR54, WDR55, WDR5B, WDR6, WDR62, WDR7,
WDR75, WDR77, WDR83OS, WDR89, WDR90, WDR91, WDR93, WDSUB1, WFDC1, WFS1, WHAMMP3, WHRN, WIF1, WIPF2, WIPI1, WIZ, WLS, WNK1, WNT10A, WNT6, WNT7A, WRAP73, WRN, WSCD1, WWOX,
WWTR1-AS1, XAB2, XBP1, XCL2, XK, XKR6, XKR7, XKR8, XKR9, XKRX, XPA, XPC, XPO4, XPO5, XPOT, XRCC1, XRCC2, XRCC6, XRRA1, XTBD1, XXYLT1, XYLB, XYLT2, YAE1, YAP1,
YARS2, YBEY, YEATS4, YIF1A, YIPF1, YIPF2, YIPF3, YIPF4, YJU2, YJU2B, YKT6, YME1L1, YOD1, YPEL1, YPEL3, YRDC, YTHDC2, YTHDF1, YWHAG, YWHAH-AS1, YY1, YY1AP1, ZBBX, ZBED11, ZBED3,
ZBED5, ZBED6, ZBED8, ZBTB1, ZBTB14, ZBTB17, ZBTB18, ZBTB2, ZBTB20, ZBTB21, ZBTB26, ZBTB32, ZBTB33, ZBTB34, ZBTB35, ZBTB37, ZBTB39, ZBTB40, ZBTB43, ZBTB44, ZBTB45, ZBTB48, ZBTB49, ZBTB5, ZBTB6,
ZBTB8B, ZC2HC1A, ZC3H14, ZC3H15, ZC3H3, ZC3H7A, ZC3H8, ZC3HC1, ZCCHC10, ZCCHC12, ZCCHC14, ZCCHC17, ZCCHC24, ZCCHC4, ZCCHC8, ZCCHC9, ZDBF2, ZDHHC1, ZDHHC12, ZDHHC13, ZDHHC14, ZDHHC15, ZDHHC16, ZDHHC2, ZDHHC20,
ZDHHC21, ZDHHC23, ZDHHC24, ZDHHC3, ZDHHC4, ZDHHC5, ZDHHC6, ZDHHC7, ZDHHC8, ZDHHC9, ZFAND1, ZFAND2B, ZFAND4, ZFAS1, ZFAT, ZFC3H1, ZFP1, ZFP2, ZFP28, ZFP3, ZFP30, ZFP37, ZFP41, ZFP62, ZFP69B,
ZFP82, ZFP90, ZFPL1, ZFTA, ZFX, ZFYVE1, ZFYVE16, ZFYVE19, ZFYVE21, ZFYVE26, ZFYVE27, ZFYVE9, ZGPAT, ZHX1-C8orf76, ZHX2, ZIK1, ZKSCAN3, ZKSCAN4, ZKSCAN7, ZMIZ1, ZMIZ2, ZMYM1, ZMYM4, ZMYM5, ZMYM6,
ZMYND11, ZMYND19, ZNF10, ZNF107, ZNF114, ZNF132, ZNF133, ZNF134, ZNF138, ZNF140, ZNF141, ZNF142, ZNF143, ZNF146, ZNF148, ZNF155, ZNF16, ZNF160, ZNF165, ZNF169, ZNF17, ZNF174, ZNF175, ZNF18, ZNF182,
ZNF189, ZNF195, ZNF197, ZNF20, ZNF202, ZNF204P, ZNF213, ZNF22, ZNF22-AS1, ZNF221, ZNF222, ZNF223, ZNF225, ZNF226, ZNF229, ZNF23, ZNF230, ZNF233, ZNF234, ZNF235, ZNF239, ZNF24, ZNF248, ZNF25, ZNF250,
ZNF251, ZNF252P, ZNF252P-AS1, ZNF254, ZNF256, ZNF257, ZNF260, ZNF263, ZNF264, ZNF266, ZNF268, ZNF271P, ZNF275, ZNF28, ZNF281, ZNF282, ZNF283, ZNF284, ZNF285, ZNF286A, ZNF286B, ZNF3, ZNF30, ZNF302, ZNF304,
ZNF318, ZNF319, ZNF32, ZNF321P, ZNF322, ZNF324, ZNF324B, ZNF326, ZNF331, ZNF333, ZNF334, ZNF337, ZNF33B, ZNF343, ZNF345, ZNF346, ZNF347, ZNF35, ZNF354A, ZNF354B, ZNF354C, ZNF358, ZNF365, ZNF367, ZNF37A,
ZNF382, ZNF384, ZNF385A, ZNF391, ZNF395, ZNF397, ZNF398, ZNF41, ZNF410, ZNF414, ZNF415, ZNF418, ZNF420, ZNF425, ZNF426, ZNF428, ZNF43, ZNF431, ZNF433, ZNF436-AS1, ZNF438, ZNF440, ZNF442, ZNF444, ZNF446,
ZNF45, ZNF451, ZNF460, ZNF461, ZNF467, ZNF468, ZNF470, ZNF471, ZNF473, ZNF473CR, ZNF480, ZNF484, ZNF485, ZNF486, ZNF487, ZNF488, ZNF490, ZNF491, ZNF492, ZNF496, ZNF497, ZNF502, ZNF503-AS1, ZNF503-AS2, ZNF506,
ZNF513, ZNF514, ZNF517, ZNF518B, ZNF519, ZNF524, ZNF525, ZNF527, ZNF528, ZNF529, ZNF530, ZNF543, ZNF544, ZNF546, ZNF547, ZNF548, ZNF554, ZNF555, ZNF559, ZNF559-ZNF177, ZNF561, ZNF562, ZNF565, ZNF566, ZNF568,
ZNF569, ZNF57, ZNF571, ZNF572, ZNF573, ZNF574, ZNF576, ZNF577, ZNF582, ZNF584, ZNF585A, ZNF585B, ZNF592, ZNF593, ZNF594, ZNF597, ZNF598, ZNF599, ZNF600, ZNF605, ZNF607, ZNF610, ZNF611, ZNF613, ZNF614,
ZNF615, ZNF616, ZNF619, ZNF620, ZNF621, ZNF622, ZNF623, ZNF624, ZNF629, ZNF630, ZNF639, ZNF653, ZNF658, ZNF660, ZNF662, ZNF664, ZNF664-RFLNA, ZNF670, ZNF670-ZNF695, ZNF671, ZNF672, ZNF674, ZNF677, ZNF681, ZNF684,
ZNF687, ZNF689, ZNF69, ZNF691, ZNF692, ZNF696, ZNF7, ZNF70, ZNF700, ZNF701, ZNF702P, ZNF703, ZNF707, ZNF71, ZNF710, ZNF717, ZNF721, ZNF724, ZNF726, ZNF737, ZNF74, ZNF746, ZNF747, ZNF749, ZNF75A,
ZNF76, ZNF761, ZNF763, ZNF765, ZNF77, ZNF770, ZNF771, ZNF774, ZNF775, ZNF777, ZNF778, ZNF780B, ZNF781, ZNF782, ZNF783, ZNF784, ZNF785, ZNF786, ZNF787, ZNF788P, ZNF789, ZNF79, ZNF790, ZNF791, ZNF793,
ZNF799, ZNF8, ZNF805, ZNF808, ZNF81, ZNF813, ZNF814, ZNF816, ZNF816-ZNF321P, ZNF823, ZNF829, ZNF83, ZNF830, ZNF837, ZNF841, ZNF843, ZNF845, ZNF846, ZNF850, ZNF860, ZNF875, ZNF878, ZNF879, ZNF880, ZNF883,
ZNF93, ZNFX1, ZNG1A, ZNG1B, ZNG1C, ZNG1E, ZNHIT1, ZNRF2P1, ZP3, ZPBP, ZPR1, ZRANB3, ZRSR2, ZSCAN12P1, ZSCAN16, ZSCAN2, ZSCAN20, ZSCAN21, ZSCAN22, ZSCAN23, ZSCAN25, ZSCAN26, ZSCAN29, ZSCAN30, ZSCAN31,
ZSCAN32, ZSWIM1, ZSWIM4, ZSWIM7, ZUP1, ZW10, ZWINT, ZXDA, ZYG11B, ZYX, ZZEF1, ZZZ3
